Phenotype: normal cellular trehalose level
Species: Schizosaccharomyces pombe
Database: PomBase single-locus phenotype annotations
Description: A cell phenotype observed in the vegetative growth phase of the life cycle in which the amount of trehalose measured in a cell is normal (i.e. indistinguishable from wild type).
Identifier: FYPO:0001449
Synonyms: normal cellular trehalose level during vegetative growth
Parent terms: is a normal level of substance in cell during vegetative growth
Child terms with annotated genes: normal cellular trehalose level during cellular response to salt stress (3); normal cellular trehalose level during cellular response to oxidative stress (2); normal cellular trehalose level during cellular response to heat (1)

Genes whose perturbation gives this phenotype (3):
- ntp1 (alpha,alpha-trehalase Ntp1): ntp1-I104A (amino_acid_mutation, Not assayed or wild type, Substance quantification) PMID:15965643; ntp1-S41A (amino_acid_mutation, Not assayed or wild type, Substance quantification) PMID:15965643
- rsv1 (DNA-binding transcription repressor Rsv1): rsv1delta (deletion, Substance quantification) PMID:9372444
- tps1 (alpha,alpha-trehalose-phosphate synthase (UDP-forming)): tps1delta (deletion, Enzyme assay data) PMID:10223994

Further genes annotated to more specific terms (2):
atf1 pap1
